Organism: Xenopus tropicalis
Source: Gene Ontology annotations
Aspect: cellular component
Evidence codes: IBA biological aspect of ancestor; IEA electronic annotation

Genes annotated directly (3):
- gtf2a1: part of, IEA; IBA
- gtf2a1l: part of, IEA; IBA
- gtf2a2: part of, IEA; IBA

GO term: transcription factor TFIIA complex
A component of the transcription machinery of RNA Polymerase II. In humans, TFIIA is a heterotrimer composed of an alpha (P35), beta (P19) and gamma subunits (P12).
Identifier: GO:0005672
Parent terms: is a RNA polymerase II transcription regulator complex; part of RNA polymerase II, holoenzyme
